Organism: Mus musculus
Source: MSigDB 2026.2.Mm, GO molecular function

Members (8):
Entpd1, Entpd2, Entpd3, Entpd5, Nudt16l2, Entpd6, Nudt16, Cant1

Set: GOMF_IDP_PHOSPHATASE_ACTIVITY
IDP phosphatase activity
Exact source: GO:1990003
